# ACVR2B (activin A receptor type 2B)

Organism: Homo sapiens
Source: KEA3, Cheng.PPI library
Content: binding partners compiled by Cheng and colleagues

Interacting proteins (19):
INHBA, FSTL1, INHBB, SNX2, BMP2, MSTN, SYNJ2BP, ENG, GDF11, SIRT5, BMP6, SNX6, IGSF1, INHBC, BMP7, SNX1, ACVR1B, TGFBRAP1, GDF5
